Organism: Homo sapiens
Source: Orphanet rare diseases and associated genes

Associated genes (1):
- ESR1 (estrogen receptor 1): disease-causing germline mutation(s) (loss of function), PMID:8090165 PMID:23841731

Disease: Estrogen resistance syndrome
Estrogen resistance syndrome is a rare, genetic endocrine disease characterized by estrogen-receptor insensitivity to estrogens and the presence of elevated estrogen and gonadotropin serum levels. Clinical manifestations include absent breast development and primary amenorrhea in association with multicystic ovaries and/or hypoplastic uterus in female patients, normal or abnormal gonadal development in male patients and markedly delayed bone maturation, persistence of open epiphyses, reduced bone mineral density, and variable tall stature in both sexes. Glucose intolerance, hyperinsulinemia and lipid abnormalities may also be present.
Identifier: ORPHA:785
Parent terms: is a Rare genetic endocrine disease; is a Anomaly of puberty or/and menstrual cycle of genetic origin; is a Rare female infertility due to hypothalamic-pituitary-gonadal axis disorder of genetic origin; is a Rare endocrine disease; is a Rare female infertility due to hypothalamic-pituitary-gonadal axis disorder; is a Anomaly of puberty or/and menstrual cycle
